Organism: Mus musculus
Source: miEAA, miRTarBase mature

microRNAs (11):
- mmu-miR-1187
- mmu-miR-466a-5p
- mmu-miR-466b-5p
- mmu-miR-466c-5p
- mmu-miR-466d-5p
- mmu-miR-466e-5p
- mmu-miR-466i-5p
- mmu-miR-466k
- mmu-miR-466l-5p
- mmu-miR-466o-5p
- mmu-miR-466p-5p

microRNA set: Calcoco1
